microRNA set: PLEKHA8P1
Species: Homo sapiens
Database: miEAA, miRTarBase mature

microRNAs (1):
- hsa-miR-335-5p
